# LNv neuron

Organism: Drosophila melanogaster
Source: FlyBase phenotype annotations (phenotypic class, or the anatomical structure affected)

Lateral period-expressing neuron (LN) of the adult brain whose cell body is located in the ventral cluster of LNs, at the level of the esophageal foramen (Helfrich-Forster, 1998). It has neurites associated with the accessory medulla (aMe) (Helfrich-Forster et al., 2007). The LN neuronal group are necessary and sufficient for generation of robust adult locomotor rhythms in the absence of environmental cues (Helfrich-Forster et al., 2007). There are approximately nine of these cells per hemisphere (Ma et al., 2021). They are peptidergic, with eight per hemisphere expressing Pdf and the other expressing ion transport peptide (Johard et al., 2009; Ma et al., 2021).

Genes whose perturbation gives this phenotype (10):
- Rac1 (Rac1): Rac1<J11> PMID:15964283
- nAChRalpha6 (nicotinic Acetylcholine Receptor alpha6): nAChRα6<DAS1> (larval stage) PMID:34074746
- disco (disconnected): disco<1> PMID:11264660
- Atf-2 (Activating transcription factor-2): Atf-2<UAS.cSa> PMID:18694958; Atf-2<RNAi.UAS.cOa> PMID:18694958
- norpA (no receptor potential A): norpA<P24> (third instar larval stage) PMID:21903815
- babos (babos): babos<1> (third instar larval stage) PMID:21903815
- Fmr1 (Fragile X messenger ribonucleoprotein 1): Fmr1<B55> PMID:15964283; Fmr1<Δ113M> PMID:18354025; Fmr1<Δ113M> PMID:12086643; 4 more
- LpR1 (Lipophorin receptor 1): LpR1<Df> (larval stage) PMID:33893307
- GLaz (Glial Lazarillo): GLaz<Δ2> (larval stage) PMID:33893307
- Pdf (Pigment-dispersing factor): Pdf<01> PMID:15356209

Further genes annotated to more specific terms (18):
- Atpalpha (Na pump alpha subunit)
- Bx (Beadex)
- cry (cryptochrome)
- cyc (cycle)
- Dscam1 (Down syndrome cell adhesion molecule 1)
- Fbxl4 (F box and leucine-rich-repeat gene 4)
- Fer2 (48 related 2)
- mir-210 (mir-210 stem loop)
- mir-263b (mir-263b stem loop)
- mt:ATPase6 (mitochondrial ATPase subunit 6)
- Nlg4 (Neuroligin 4)
- Nos (Nitric oxide synthase)
- Pdfr (Pigment-dispersing factor receptor)
- Pink1 (PTEN-induced putative kinase 1)
- Rh7 (Rhodopsin 7)
- Rnb (R and B)
- robo3 (roundabout 3)
- sli (slit)

Identifier: FBbt:00004046
Synonyms: LNv
Parent terms: is a LN period neuron; is a neurosecretory cell of adult brain; is a accessory medulla neuron; is a adult peptidergic neuron
Child terms with annotated genes: l-LNv neuron (8); adult s-LNv neuron (14)
